Organism: Homo sapiens
Source: Harmonizome dataset DISEASES Experimental Gene-Disease Association Evidence Scores
Set type: disease
Association: gene-disease associations by integrating evidence from experimental studies
Measurement: genetic association by data aggregation from genome-wide association and other genetic association studies

Genes (30):
- HBD (hemoglobin subunit delta)
- HBB (hemoglobin subunit beta)
- ABO (ABO, alpha 1-3-N-acetylgalactosaminyltransferase and alpha 1-3-galactosyltransferase)
- OR51F1 (olfactory receptor family 51 subfamily F member 1)
- MMP26 (matrix metallopeptidase 26)
- OR51B5 (olfactory receptor family 51 subfamily B member 5)
- OR51V1 (olfactory receptor family 51 subfamily V member 1)
- ATP2B4 (ATPase plasma membrane Ca2+ transporting 4)
- ARHGAP20 (Rho GTPase activating protein 20)
- ASB17 (ankyrin repeat and SOCS box containing 17)
- LOC648987
- CDH13 (cadherin 13)
- SPATA3 (spermatogenesis associated 3)
- RPL10L (ribosomal protein L10 like)
- POMGNT2 (protein O-linked mannose N-acetylglucosaminyltransferase 2 (beta 1,4-))
- ZNF804A (zinc finger protein 804A)
- RGS2 (regulator of G protein signaling 2)
- MARVELD3 (MARVEL domain containing 3)
- C3orf70 (chromosome 3 open reading frame 70)
- HBE1 (hemoglobin subunit epsilon 1)
- HBG2 (hemoglobin subunit gamma 2)
- TMEM64 (transmembrane protein 64)
- PIP4K2A (phosphatidylinositol-5-phosphate 4-kinase type 2 alpha)
- DDC (dopa decarboxylase)
- NR1I2 (nuclear receptor subfamily 1 group I member 2)
- OR51E2 (olfactory receptor family 51 subfamily E member 2)
- DKK2 (dickkopf Wnt signaling pathway inhibitor 2)
- MAST2 (microtubule associated serine/threonine kinase 2)
- SLC24A3 (solute carrier family 24 member 3)
- DIS3L2 (DIS3 like 3'-5' exoribonuclease 2)

Gene set: malaria
A protozoan disease caused in humans by four species of the PLASMODIUM genus: PLASMODIUM FALCIPARUM; PLASMODIUM VIVAX; PLASMODIUM OVALE; and PLASMODIUM MALARIAE; and transmitted by the bite of an infected female mosquito of the genus ANOPHELES. Malaria is endemic in parts of Asia, Africa, Central and South America, Oceania, and certain Caribbean islands. It is characterized by extreme exhaustion associated with paroxysms of high FEVER; SWEATING; shaking CHILLS; and ANEMIA. Malaria in ANIMALS is caused by other species of plasmodia.. Malaria is a parasitic disease characterized as a vector-borne arthropod infectious acute or chronic disease caused by the presence of sporozoan parasites of the genus Plasmodium in the red blood cells, transmitted from an infected to an uninfected individual by the bite of anopheline mosquitoes, and characterized by periodic attacks of chills and fever that coincide with mass destruction of blood cells and the release of toxic substances by the parasite at the end of each reproductive cycle. Occurrance is widespread in tropical and subtropical regions, including parts of the Americas, Asia, and Africa.|A protozoan infection caused by the genus Plasmodium. There are four species of Plasmodium that can infect humans: Plasmodium falciparum, vivax, ovale, and malariae. It is transmitted to humans by infected mosquitoes. Signs and symptoms include paroxysmal high fever, sweating, chills, and anemia.|An Aconoidasida infectious disease characterized as a vector-borne infectious disease caused by the presence of protozoan parasites of the genus Plasmodium in the red blood cells, transmitted from an infected to an uninfected individual by the bite of anopheline mosquitoes, and characterized by periodic attacks of chills and fever that coincide with mass destruction of blood cells and the release of toxic substances by the parasite at the end of each reproductive cycle. (Experimental Factor Ontology, EFO_0001068)
